# N-acylsphingosine galactosyltransferase activity

Organism: Mus musculus
Source: Gene Ontology annotations
Aspect: molecular function
Evidence codes: IBA biological aspect of ancestor; IEA electronic annotation; ISO sequence orthology; ISS sequence or structural similarity

Catalysis of the reaction: N-acylsphing-4-enine + UDP-alpha-D-galactose = a beta-D-galactosyl-(1<->1')-N-acylsphing-4-enine + H+ + UDP.

Genes annotated directly (1):
- Ugt8a (UDP galactosyltransferase 8A): enables, IEA; ISS; IBA; ISO

Identifier: GO:0003851
Synonyms: 2-hydroxyacylsphingosine 1-beta-galactosyltransferase activity
Parent terms: is a UDP-galactosyltransferase activity
